Hypopituitarism
Homo sapiens, Enrichr library Rare Diseases AutoRIF ARCHS4 Predictions

Set type: genes associated with a disease
Resource: https://amp.pharm.mssm.edu/geneshot/

Genes (200):
A1BG, A1CF, A2M, ABCB4, ABCC2, ABCC6, ABCG5, ABCG8, ACOT12, ACOX2, ACSM2A, ACSM2B, ACSM5, ADH1A, ADH4, ADH6, AFM, AGFG2, AGT, AGXT, AHSG, AKR1C4, ALB, ALDH4A1, AMBP,
AMDHD1, ANG, ANGPTL3, APCS, APOA2, APOA5, APOB, APOC1, APOC2, APOC3, APOC4-APOC2, APOF, APOH, APOM, ARG1, ARHGEF10L, ASGR1, ASGR2, BAAT, BHMT2, BPIFB2, C1RL, C2, C2orf72, C3,
C3P1, C4A, C4B, C4BPA, C4B_2, C5, C6, C8A, C8B, C9, CFB, CFHR1, CFHR2, CFHR3, CFHR5, CFI, COL27A1, CP, CPB2, CPN1, CRYAA, CYP27A1, CYP2C8, CYP2C9, CYP2D6,
CYP2E1, CYP4A11, CYP4A22, CYP8B1, DPYS, DUSP9, EHHADH, EPHX1, F10, F11, F12, F13B, F2, F5, F7, F9, FABP1, FGA, FGB, FGFR4, FGG, FGL1, FMO3, FMO5, FTCD,
G6PC1, GCKR, GJB1, GLTPD2, GLUD1, GLYCTK, GPC3, GYS2, HAO1, HAO2, HGD, HGFAC, HNF4A, HNMT, HP, HPD, HPN, HPR, HPX, HRG, HSD17B6, HYAL1, IGFBP1, INHBC, ITIH1,
ITIH2, ITIH3, ITIH4, KNG1, LRG1, MASP2, MAT1A, MBL2, MLXIPL, MST1, MST1P2, MTND4P20, NR1H4, NR1I2, ORM1, ORM2, PAH, PCK2, PCSK6, PGLYRP2, PIPOX, PLG, PLGLB2, PON1, POR,
PROC, PRODH2, RAB17, RBP4, RGN, RP11-903H12.5, RP4-608O15.3, RP5-966M1.6, SAA4, SARDH, SDS, SEC16B, SELENOP, SEMA4G, SERPINA1, SERPINA11, SERPINA3, SERPINA4, SERPINA5, SERPINA7, SERPINC1, SERPIND1, SERPINF1, SERPINF2, SLC13A5,
SLC17A2, SLC17A9, SLC22A1, SLC22A7, SLC25A47, SLC2A2, SLC38A3, SLC39A14, SLCO1B1, SMLR1, SNTB1, TAT, TDO2, TF, TFR2, TM4SF5, TMPRSS6, TMT1A, UGT1A4, UGT2B10, UGT2B27P, UGT2B4, UGT2B7, UROC1, VTN
